# actin binding

Organism: Rattus norvegicus
Source: Gene Ontology annotations
Aspect: molecular function
Evidence codes: IBA biological aspect of ancestor; IDA direct assay; IEA electronic annotation; IMP mutant phenotype; IPI physical interaction; ISO sequence orthology; ISS sequence or structural similarity; TAS traceable author statement

Binding to monomeric or multimeric forms of actin, including actin filaments.

Genes annotated directly (60):
- Abra (actin-binding Rho activating protein): enables, IEA; ISS; ISO
- Actr3 (actin related protein 3): enables, IDA PMID:20566646
- Adcy8 (adenylate cyclase 8): enables, IDA PMID:22399809
- Akap5 (A-kinase anchoring protein 5): enables, IDA PMID:15930126
- Aqp2 (aquaporin 2): enables, IDA PMID:15336526
- Avil (advillin): enables, IDA PMID:11849295; TAS PMID:11849295; IEA
- Cald1 (caldesmon 1): enables, TAS PMID:12388473; IDA PMID:3384851; IEA; IBA
- Capzb (capping actin protein of muscle Z-line subunit beta): enables, IEA; ISS; ISO
- Cfl1 (cofilin 1): enables, IMP PMID:12566455; IEA
- Cnn1 (calponin 1): enables, IDA PMID:11973344; IEA
- Dbnl (drebrin-like): enables, TAS PMID:11595038; IEA; ISS; ISO
- Dmd (dystrophin): enables, IDA PMID:10984432; IEA; ISO
- Emd (emerin): enables, IBA; ISO
- Epb41 (erythrocyte membrane protein band 4.1): enables, IDA PMID:11274145; IEA
- Eps8l1 (EPS8 signaling adaptor L1): enables, IBA; IEA; ISO
- Fgd4 (FYVE, RhoGEF and PH domain containing 4): enables, IDA PMID:9668039
- Fmn1 (formin 1): enables, IBA; IEA
- Fscn1 (fascin actin-bundling protein 1): enables, IDA PMID:8769857; IEA; ISO
- Gsn (gelsolin): enables, IDA PMID:16280379; ISO
- Itgb1 (integrin subunit beta 1): enables, IDA PMID:16935300; ISO
- Lrrc10 (leucine-rich repeat-containing 10): enables, IBA; ISO
- Map1a (microtubule-associated protein 1A): enables, IDA PMID:11896150; IBA; ISO
- Map1b (microtubule-associated protein 1B): enables, IDA PMID:11896150; IBA
- Mical1 (microtubule associated monooxygenase, calponin and LIM domain containing 1): enables, ISS; IBA; IEA; ISO
- Mical2 (microtubule associated monooxygenase, calponin and LIM domain containing 2): enables, ISS; IBA; IEA; ISO
- Msn (moesin): enables, IDA PMID:10945828; IEA; IBA
- Msrb1 (methionine sulfoxide reductase B1): enables, ISS; IEA; ISO
- Myo16 (myosin XVI): enables, IDA PMID:11588169
- Myo7a (myosin VIIA): enables, IDA PMID:12466270
- Myo9b (myosin IXb): enables, IDA PMID:7882973; ISO
- Myrip (myosin VIIA and Rab interacting protein): enables, IBA; ISO
- Ncald (neurocalcin delta): enables, IDA PMID:11964161; IBA; IEA; ISO
- Nos2 (nitric oxide synthase 2): enables, IDA PMID:15858215
- Nos3 (nitric oxide synthase 3): enables, IDA PMID:15858215
- Pawr (pro-apoptotic WT1 regulator): enables, IDA PMID:16229834
- Pdlim1 (PDZ and LIM domain 1): enables, IDA PMID:22659164; IBA
- Pdlim5 (PDZ and LIM domain 5): enables, IDA PMID:10833443; IBA
- Pfn1 (profilin 1): enables, TAS PMID:8651905; IEA; IBA; ISO
- Pfn2 (profilin 2): enables, IDA PMID:11027290; IEA; IBA
- Phactr1 (phosphatase and actin regulator 1): enables, TAS PMID:15107502; ISS; IBA; ISO
- Phactr3 (phosphatase and actin regulator 3): enables, IDA PMID:15107502; IBA
- Plekhh2 (pleckstrin homology, MyTH4 and FERM domain containing H2): enables, IBA; IEA; ISO
- Ppp1r9b (protein phosphatase 1, regulatory subunit 9B): enables, IDA PMID:15135218
- Rdx (radixin): enables, IDA PMID:2500445; IEA; IBA; ISO
- S100a4 (S100 calcium-binding protein A4): enables, IDA PMID:8878885
- Scnn1a (sodium channel epithelial 1 subunit alpha): enables, IDA PMID:16356937
- Slc4a1 (solute carrier family 4 member 1 (Diego blood group)): enables, IPI with Actc1 PMID:12898519
- Spata31 (spermatogenesis associated 31): enables, IPI with Actb PMID:16924657; IPI with Potef-ps1 PMID:20850414
- Spata32 (spermatogenesis associated 32): enables, IPI with Potef-ps1 PMID:18621766; IBA
- Tmod2 (tropomodulin 2): enables, IDA PMID:8886980; IBA
- Tnnc2 (troponin C2, fast skeletal type): contributes to, IEA; ISO
- Tnni2 (troponin I2, fast skeletal type): contributes to, ISO
- Tnnt3 (troponin T3, fast skeletal type): contributes to, ISO
- Tpm1 (tropomyosin 1): enables, IMP PMID:14640678; IDA PMID:19041430; TAS PMID:2022655
- Tprn (taperin): enables, ISS; IEA; ISO
- Trpc5 (transient receptor potential cation channel, subfamily C, member 5): enables, IDA PMID:16025302
- Trpc6 (transient receptor potential cation channel, subfamily C, member 6): enables, IDA PMID:16025302
- Trpv4 (transient receptor potential cation channel, subfamily V, member 4): enables, IDA PMID:20657843
- Twf1 (twinfilin actin-binding protein 1): enables, IEA; ISS; ISO
- Ywhag (tyrosine 3-monooxygenase/tryptophan 5-monooxygenase activation protein, gamma): enables, ISS

Genes annotated directly: enables, IEA (66):
AABR07007032.1, Ablim2, Ablim3, Ankrd24, Ankrd35, Cfl2, Cnn2, Cnn3, Cobl, Daam1, Daam2, Dbn1, Dstn, Epb41l1, Epb41l2, Epb41l3, Ermn, Espn, Evl, Fhod1, Fhod3, Fmnl1, Fmnl2, Fmnl3, Gmfb,
Gmfg, Grid2ip, Hcls1, Hip1, Inf2, Ipp, Jmy, Kptn, Limch1, Lsp1, Neb, Nebl, Parvg, Pfn4, Pxk, Rai14, Shroom1, Shroom4, Spire1, Spire2, Sptbn1, Sptbn2, Svil, Tln1, Tln2,
Twf2, Uaca, Vasp, Vil1, Was, Wasf1, Wasf2, Wasf3, Wasfl, Washc1, Wasl, Wipf1, Wipf2, Wipf3, Xirp1, Xirp2

Genes annotated directly: enables, IBA (10):
Lmod3, Map1s, Pdlim2, Pdlim3, Pdlim4, Pdlim7, Phactr2, Prickle4, Synpo2, Tmod4

Genes annotated directly: enables, IEA; ISO (48):
- Vps18 (VPS18 core subunit of CORVET and HOPS complexes)
- Shroom3 (shroom family member 3)
- Tbc1d21 (TBC1 domain family, member 21)
- Diaph3 (diaphanous-related formin 3)
- Mrtfa (myocardin related transcription factor A)
- Sptbn4 (spectrin, beta, non-erythrocytic 4)
- Tnni3 (troponin I3, cardiac type)
- Syne1 (spectrin repeat containing nuclear envelope protein 1)
- Ssh2 (slingshot protein phosphatase 2)
- Gas2l3 (growth arrest-specific 2 like 3)
- Pacrg (parkin coregulated)
- Snca (synuclein alpha)
- Slc6a2 (solute carrier family 6 member 2)
- Nod2 (nucleotide-binding oligomerization domain containing 2)
- Ophn1 (oligophrenin 1)
- Nrap (nebulin-related anchoring protein)
- Coro1a (coronin 1A)
- Crocc (ciliary rootlet coiled-coil, rootletin)
- Cotl1 (coactosin-like F-actin binding protein 1)
- Prkn (parkin RBR E3 ubiquitin protein ligase)
- Mtss1 (MTSS I-BAR domain containing 1)
- P4hb (prolyl 4-hydroxylase subunit beta)
- Hip1r (huntingtin interacting protein 1 related)
- Ppp1r42 (protein phosphatase 1, regulatory subunit 42)
- Myoz2 (myozenin 2)
- Kif18a (kinesin family member 18A)
- Tpm2 (tropomyosin 2)
- Utrn (utrophin)
- Vps16 (VPS16 core subunit of CORVET and HOPS complexes)
- Mical3 (microtubule associated monooxygenase, calponin and LIM domain containing 3)
- Maea (macrophage erythroblast attacher, E3 ubiquitin ligase)
- Fmn2 (formin 2)
- Phactr4 (phosphatase and actin regulator 4)
- Mrtfb (myocardin related transcription factor B)
- Diaph1 (diaphanous-related formin 1)
- Lrrk2 (leucine-rich repeat kinase 2)
- Dmtn (dematin actin binding protein)
- Sptb (spectrin, beta, erythrocytic)
- Panx1 (Pannexin 1)
- Vash1 (vasohibin 1)
- Ywhah (tyrosine 3-monooxygenase/tryptophan 5-monooxygenase activation protein, eta)
- Fhdc1 (FH2 domain containing 1)
- Diaph2 (diaphanous-related formin 2)
- Dag1 (dystroglycan 1)
- Gcsam (germinal center-associated, signaling and motility)
- Flii (FLII, actin remodeling protein)
- Ablim1 (actin-binding LIM protein 1)
- Fermt2 (FERM domain containing kindlin 2)

Genes annotated directly: enables, ISO (41):
- Ace (angiotensin I converting enzyme)
- Add2 (adducin 2)
- Alkbh4 (alkB homolog 4, lysine demethylase)
- Ang (angiogenin)
- Ankrd1 (ankyrin repeat domain 1)
- Anln (anillin, actin binding protein)
- Ccdc88a (coiled-coil and HOOK domain protein 88A)
- Ccr5 (C-C motif chemokine receptor 5)
- Cd2ap (CD2-associated protein)
- Cdk5r1 (cyclin-dependent kinase 5 regulatory subunit 1)
- Cdk5r2 (cyclin-dependent kinase 5 regulatory subunit 2)
- Ceacam1 (CEA cell adhesion molecule 1)
- Cxcr4 (C-X-C motif chemokine receptor 4)
- Dyrk1a (dual specificity tyrosine phosphorylation regulated kinase 1A)
- Eps8l2 (EPS8 signaling adaptor L2)
- Fhl3 (four and a half LIM domains 3)
- Fxyd5 (FXYD domain-containing ion transport regulator 5)
- Gbp1 (guanylate binding protein 1)
- Gipc1 (GIPC PDZ domain containing family, member 1)
- Hdgf (heparin binding growth factor)
- Hnrnpu (heterogeneous nuclear ribonucleoprotein U)
- Homer2 (homer scaffold protein 2)
- Hook1 (hook microtubule-tethering protein 1)
- Impact (impact RWD domain protein)
- Kcnma1 (potassium calcium-activated channel subfamily M alpha 1)
- Macf1 (microtubule-actin crosslinking factor 1)
- Mlph (melanophilin)
- Myh9 (myosin, heavy chain 9)
- Myo19 (myosin XIX)
- Myo5a (myosin VA)
- Plec (plectin)
- Plekhg3 (pleckstrin homology and RhoGEF domain containing G3)
- Pstpip1 (proline-serine-threonine phosphatase-interacting protein 1)
- Ptk2 (protein tyrosine kinase 2)
- Rgs19 (regulator of G-protein signaling 19)
- Rusc1 (RUN and SH3 domain containing 1)
- Spef1 (sperm flagellar and cilia associated 1)
- Syne2 (spectrin repeat containing nuclear envelope protein 2)
- Trpm7 (transient receptor potential cation channel, subfamily M, member 7)
- Vash2 (vasohibin 2)
- Vcl (vinculin)

Genes annotated directly: enables, ISS; ISO (8):
Tnnt2, Coro7, Hpca, Gc, Mefv, Shroom2, Klhl2, Msrb2

Genes annotated directly: enables, IEA; IBA; ISO (4):
Ssh1, Tlnrd1, Parva, Ezr

Genes annotated directly: enables, IEA; IBA (11):
Nf2 Mk1 Ssh3 Cap1 Lmod1 Cap2 LOC102551431 Pfn3 ENSRNOG00000068258 Mtss2 Parvb

Genes annotated directly: enables, ISS; IBA; ISO (4):
- Synpo (synaptopodin)
- Tmod1 (tropomodulin 1)
- Eps8 (EGFR pathway substrate 8, signaling adaptor)
- Lmod2 (leiomodin 2)

Shown not to apply (1):
- Vcl : enables, ISO

Further genes annotated to more specific terms (143):
- Anxa2 (annexin A2)
- Actn2 (actinin alpha 2)
- Marcksl1 (MARCKS-like 1)
- Myo1e (myosin IE)
- Coro6 (coronin 6)
- Myh1 (myosin heavy chain 1)
- Klhl17 (kelch-like family member 17)
- Wdr1 (WD repeat domain 1)
- Myo3a (myosin IIIA)
- Gas2l2 (growth arrest-specific 2 like 2)
- Myo9a (myosin IXA)
- Iqgap3 (IQ motif containing GTPase activating protein 3)
- Tnnc1 (troponin C1, slow skeletal and cardiac type)
- Slc6a4 (solute carrier family 6 member 4)
- Arpc3 (actin related protein 2/3 complex, subunit 3)
- Antxr1 (ANTXR cell adhesion molecule 1)
- Pof1b (POF1B, actin binding protein)
- Lasp1 (LIM and SH3 protein 1)
- Actn3 (actinin alpha 3)
- Rcsd1 (RCSD domain containing 1)
- Ctnna1 (catenin alpha 1)
- Cttn (cortactin)
- Coro1b (coronin 1B)
- Myh7b (myosin heavy chain 7B)
- Camsap3 (calmodulin regulated spectrin-associated protein family, member 3)
- Actn4 (actinin alpha 4)
- Ctnna3 (catenin alpha 3)
- Vinac1 (vinculin/alpha-catenin family member 1)
- Fermt1 (FERM domain containing kindlin 1)
- Cobll1 (cordon-bleu WH2 repeat protein-like 1)
- Tmsb4xl2 (thymosin beta 4, X-linked like 2)
- Prkce (protein kinase C, epsilon)
- Clmn (calmin)
- Afdn (afadin, adherens junction formation factor)
- LOC120094392 (thymosin beta-4-like)
- Coro2b (coronin 2B)
- Myo18a (myosin XVIIIa)
- Tmem201 (transmembrane protein 201)
- Arpc2 (actin related protein 2/3 complex, subunit 2)
- Luzp1 (leucine zipper protein 1)
- Mprip (myosin phosphatase Rho interacting protein)
- Ppp1r9a (protein phosphatase 1, regulatory subunit 9A)
- Micall1 (MICAL-like 1)
- Bloc1s6 (biogenesis of lysosomal organelles complex 1 subunit 6)
- Myh10 (myosin heavy chain 10)
- Eef2 (eukaryotic translation elongation factor 2)
- Anxa8 (annexin A8)
- Itprid2 (ITPR interacting domain containing 2)
- Arhgap27 (Rho GTPase activating protein 27)
- Tmsb4x (thymosin beta 4, X-linked)
- Flnc (filamin C)
- Marcks (myristoylated alanine rich protein kinase C substrate)
- Scin (scinderin)
- Micall2 (MICAL-like 2)
- Pls3 (plastin 3)
- Gas7 (growth arrest specific 7)
- Myo1d (myosin ID)
- Tpm4 (tropomyosin 4)
- Tulp1 (TUB like protein 1)
- Ehbp1 (EH domain binding protein 1)
- Tmsb15b2 (thymosin beta 15B2)
- Myo10 (myosin X)
- Tagln (transgelin)
- Limd2 (LIM domain containing 2)
- Vill (villin-like)
- Myl2 (myosin light chain 2)
- Sipa1l1 (signal-induced proliferation-associated 1 like 1)
- Aif1 (allograft inflammatory factor 1)
- Flna (filamin A)
- LOC120095326 (thymosin beta-4-like)
- Myh13 (myosin heavy chain 13)
- Cd200r1l (CD200 receptor 1-like)
- Tagln2 (transgelin 2)
- Add3 (adducin 3)
- Lima1 (LIM domain and actin binding 1)
- Misp (mitotic spindle positioning)
- Efhd2 (EF-hand domain family, member D2)
- Pls1 (plastin 1)
- Tpm3 (tropomyosin 3)
- Ttn (titin)
- Syne3 (spectrin repeat containing, nuclear envelope family member 3)
- Flnb (filamin B)
- Myo1c (myosin 1C)
- Ajuba (ajuba LIM protein)
- Ctnna2 (catenin alpha 2)
- Myh15 (myosin, heavy chain 15)
- Aif1l (allograft inflammatory factor 1-like)
- Arpc1b (actin related protein 2/3 complex, subunit 1B)
- Myo6 (myosin VI)
- Sptbn5 (spectrin, beta, non-erythrocytic 5)
- Tmsb10 (thymosin, beta 10)
- Abitram (actin binding transcription modulator)
- Iqgap2 (IQ motif containing GTPase activating protein 2)
- Shtn1 (shootin 1)
- Tmsb15a (thymosin beta 15a)
- Egfr (epidermal growth factor receptor)
- AABR07029741.3
- Actn1 (actinin, alpha 1)
- Coro1c (coronin 1C)
- Ehbp1l1 (EH domain binding protein 1-like 1)
- Myh6 (myosin heavy chain 6)
- Myo1b (myosin Ib)
- Nexn (nexilin (F actin binding protein))
- Lcp1 (lymphocyte cytosolic protein 1)
- Arpc4 (actin related protein 2/3 complex, subunit 4)
- Myl3 (myosin light chain 3)
- Myh4 (myosin heavy chain 4)
- Tagln3 (transgelin 3)
- Capza3 (capping actin protein of muscle Z-line subunit alpha 3)
- Spta1 (spectrin, alpha, erythrocytic 1)
- Gjb6 (gap junction protein, beta 6)
- Espnl (espin-like)
- Myo1a (myosin IA)
- Pick1 (protein interacting with PRKCA 1)
- 4933400A11Rik
- Myl4 (myosin, light chain 4)
- Triobp (TRIO and F-actin binding protein)
- Capza1 (capping actin protein of muscle Z-line subunit alpha 1)
- Dstl1 (dystonin like 1)
- Tmsb10l2 (thymosin, beta 10 like 2)
- Amotl2 (angiomotin like 2)
- Ctnnal1 (catenin alpha-like 1)
- Myo18b (myosin XVIIIb)
- Clasp2 (cytoplasmic linker associated protein 2)
- Cacnb2 (calcium voltage-gated channel auxiliary subunit beta 2)
- Fscn2 (fascin actin-bundling protein 2, retinal)
- Abl1 (ABL proto-oncogene 1, non-receptor tyrosine kinase)
- Actr2 (actin related protein 2)
- Fscn3 (fascin actin-bundling protein 3)
- Myh2 (myosin heavy chain 2)
- Myh14 (myosin heavy chain 14)
- Myh3 (myosin heavy chain 3)
- Capza2 (capping actin protein of muscle Z-line subunit alpha 2)
- Add1 (adducin 1)
- Bin1 (bridging integrator 1)
- Coro2a (coronin 2A)
- Samd14 (sterile alpha motif domain containing 14)
- Arpc5 (actin related protein 2/3 complex, subunit 5)
- Capg (capping actin protein, gelsolin like)
- Adss1 (adenylosuccinate synthase 1)
- Pknox2 (PBX/knotted 1 homeobox 2)
- Myh7 (myosin heavy chain 7)
- Sptan1 (spectrin, alpha, non-erythrocytic 1)

Identifier: GO:0003779
Parent terms: is a cytoskeletal protein binding
Child terms with annotated genes: actin monomer binding (31); actin filament binding (199)
